Trim33
Mus musculus, miEAA, TransmiR Transcription factors precursor

microRNAs (105):
- mmu-mir-101c
- mmu-mir-106b
- mmu-mir-12196
- mmu-mir-126a
- mmu-mir-128-2
- mmu-mir-132
- mmu-mir-139
- mmu-mir-142b
- mmu-mir-1936
- mmu-mir-1982
- mmu-mir-210
- mmu-mir-212
- mmu-mir-223
- mmu-mir-25
- mmu-mir-29a
- mmu-mir-29b-1
- mmu-mir-301a
- mmu-mir-3069
- mmu-mir-3092
- mmu-mir-3100
- mmu-mir-33
- mmu-mir-331
- mmu-mir-339
- mmu-mir-345
- mmu-mir-3473d
- mmu-mir-3473e
- mmu-mir-350
- mmu-mir-3968
- mmu-mir-3971
- mmu-mir-496b
- mmu-mir-5098
- mmu-mir-5103
- mmu-mir-5107
- mmu-mir-5122
- mmu-mir-5623
- mmu-mir-568
- mmu-mir-6236
- mmu-mir-6238
- mmu-mir-6376
- mmu-mir-6418
- mmu-mir-6481
- mmu-mir-6541
- mmu-mir-6546
- mmu-mir-677
- mmu-mir-686
- mmu-mir-688
- mmu-mir-6898
- mmu-mir-6904
- mmu-mir-6907
- mmu-mir-6911
- mmu-mir-6913
- mmu-mir-6918
- mmu-mir-6924
- mmu-mir-6928
- mmu-mir-6949
- mmu-mir-695
- mmu-mir-6950
- mmu-mir-6955
- mmu-mir-6959
- mmu-mir-6961
- mmu-mir-6967-1
- mmu-mir-6967-2
- mmu-mir-697
- mmu-mir-6979
- mmu-mir-6982
- mmu-mir-6992
- mmu-mir-7001
- mmu-mir-7007
- mmu-mir-702
- mmu-mir-7020
- mmu-mir-7021
- mmu-mir-7023
- mmu-mir-7024
- mmu-mir-7037
- mmu-mir-7040
- mmu-mir-7047
- mmu-mir-7052
- mmu-mir-7053
- mmu-mir-7058
- mmu-mir-7059
- mmu-mir-7067
- mmu-mir-707
- mmu-mir-709
- mmu-mir-7090
- mmu-mir-7094-2
- mmu-mir-7115
- mmu-mir-7212
- mmu-mir-7220
- mmu-mir-7227
- mmu-mir-7237
- mmu-mir-7656
- mmu-mir-7658
- mmu-mir-7663
- mmu-mir-7674
- mmu-mir-7676-2
- mmu-mir-7682
- mmu-mir-8090
- mmu-mir-8093
- mmu-mir-8098
- mmu-mir-8099-1
- mmu-mir-8113
- mmu-mir-8115
- mmu-mir-8116
- mmu-mir-8119
- mmu-mir-93
